TAX1BP3 (Homo sapiens): relations recorded in curated interaction databases

TAX1BP3 interacts with ACAA2 (BioGRID) [PMID 22939629]; APC (BioGRID) [PMID 33961781]; ARHGEF6 (BioGRID) [PMID 33961781]; ARHGEF7 (BioGRID) [PMID 33961781]; ARNT2 (IntAct/BioGRID) [PMID 21988832]; ARVCF (BioGRID) [PMID 33961781]; ATP5IF1 (BioGRID) [PMID 35831314]; C12orf57 (BioGRID) [PMID 33961781]; CDH1 (BioGRID) [PMID 33961781]; CDH15 (BioGRID) [PMID 33961781]; CDH2 (BioGRID) [PMID 33961781]; CDH3 (BioGRID) [PMID 33961781]; CDK5RAP3 (BioGRID) [PMID 23028987]; CIT (BioGRID) [PMID 33961781]; CST1 (BioGRID) [PMID 33961781]; CTNNA1 (BioGRID) [PMID 33961781]; CTNNA2 (BioGRID) [PMID 33961781]; CTNNB1 (IntAct/BioGRID/HPRD) [PMID 12874278, 18835279, 20211142, 33961781]; CTNND1 (BioGRID) [PMID 33961781]; CYTH1 (BioGRID) [PMID 33961781]; CYTH2 (BioGRID) [PMID 33961781]; DTX1 (BioGRID) [PMID 23395680]; FBXO28 (BioGRID) [PMID 33961781]; FRMD4A (BioGRID) [PMID 33961781]; GATA1 (IntAct/BioGRID) [PMID 20211142].
TAX1BP3 interacts with GIT1 (BioGRID) [PMID 33961781]; GIT2 (BioGRID) [PMID 33961781]; GLS (HPRD) [PMID 11163757]; GLS2 (HPRD) [PMID 11163757]; INAVA (IntAct/BioGRID) [PMID 28514442, 33961781]; KBTBD6 (BioGRID) [PMID 33961781]; MEF2D (BioGRID) [PMID 33961781]; PAK1 (BioGRID) [PMID 33961781]; PAK2 (BioGRID) [PMID 33961781]; PAK3 (BioGRID) [PMID 33961781]; PKP4 (BioGRID) [PMID 33961781]; PLK4 (IntAct/BioGRID) [PMID 21988832]; PPP1CC (BioGRID) [PMID 33961781]; PPP1R13L (BioGRID) [PMID 33961781]; PRNP (IntAct/BioGRID) [PMID 29791485]; PSEN1 (BioGRID) [PMID 33961781]; RBBP8 (BioGRID) [PMID 31636387]; RHOA (IntAct) [PMID 34591642]; RNF183 (IntAct/BioGRID) [PMID 25416956]; RPN2 (BioGRID) [PMID 36168628]; RTKN (BioGRID/HPRD) [PMID 10940294, 33961781]; SCRIB (IntAct) [PMID 23853584]; STAU1 (BioGRID) [PMID 23395680]; TAF1 (BIND) [PMID 12808131]; TANC1 (BioGRID) [PMID 33961781].
TAX1BP3 interacts with TANC2 (BioGRID) [PMID 33961781]; TCEA2 (IntAct/BioGRID/HPRD) [PMID 16169070]; TMEM65 (BioGRID) [PMID 22939629]; TOMM40 (BioGRID) [PMID 22939629]; TRIM25 (IntAct/BioGRID) [PMID 23853584, 29117863]; TRIM29 (IntAct/BioGRID) [PMID 20211142]; TXN (BioGRID) [PMID 22939629]; UBE2D2 (BioGRID) [PMID 22939629]; UBL3 (BioGRID) [PMID 33961781]; UBQLN2 (BioGRID) [PMID 33277362]; VAMP2 (BioGRID) [PMID 22939629]; ZRANB1 (BioGRID) [PMID 35944360].